Organism: Caenorhabditis elegans
Source: Alliance of Genome Resources disease annotations
Evidence codes: IEA electronic annotation

Associated genes (1):
- dhs-21 (L-xylulose reductase): implicated via orthology, IEA based on DCXR (Hsa)

Disease: pentosuria
An amino acid metabolic disorder characterized by excretion of excess pentose L-xylulose (1-4 g/day) in the urine that has material basis in homozygous or compound heterozygous mutation in DCXR on 17q25.3.
Identifier: DOID:0111258
Synonyms: essential pentosuria; L-Xylulose reductase deficiency; L-Xylulosuria; PNTSU; xylitol dehydrogenase deficiency
Parent terms: is a autosomal recessive disease; is a carbohydrate metabolic disorder; is a amino acid metabolic disorder
